MEPIRODIPINE
Homo sapiens, DGIdb

Targets (4):
- CACNA1C (calcium voltage-gated channel subunit alpha1 C): blocker; ChEMBL
- CACNA1D (calcium voltage-gated channel subunit alpha1 D): blocker; ChEMBL
- CACNA1F (calcium voltage-gated channel subunit alpha1 F): blocker; ChEMBL
- CACNA1S (calcium voltage-gated channel subunit alpha1 S): blocker; ChEMBL
